Epidermal cells, Limb
Ambystoma mexicanum, singleCellBase

Papers: Single-cell analysis uncovers convergence of cell identities during axolotl limb regeneration
Tissue: Limb

Markers, PMID 30262634 (1):
Krt5
